Organism: Saccharomyces cerevisiae S288C
Source: Gene Ontology annotations
Aspect: molecular function
Evidence codes: IMP mutant phenotype

Genes annotated directly (1):
- MDM1 (Mdm1p): enables, IMP (part of sphingolipid metabolic process; occurs in endoplasmic reticulum-vacuole membrane contact site) PMID:26283797

GO term: endoplasmic reticulum-vacuole tether activity
The binding activity of a molecule that brings together an endoplasmic reticulum membrane and a vacuole membrane either via membrane lipid binding or by interacting with a membrane protein, to establish or maintain membrane contact sites.
Identifier: GO:7770066
Synonyms: ER-vacuole tether activity; vacuole-endoplasmic reticulum tether activity; vacuole-ER tether activity
Parent terms: is a endoplasmic reticulum-organelle membrane tether activity
